# CHEMBL489640

Organism: Homo sapiens
Source: DSigDB
Evidence: ChEMBL activity

Targets (1):
- ADORA1 (adenosine A1 receptor)
